# negative regulation of protein exit from endoplasmic reticulum

Organism: Homo sapiens
Source: miEAA, miRPathDB GO Biological process mature

microRNAs (2):
hsa-miR-125a-5p, hsa-miR-221-3p
